UGGGUUG
Homo sapiens, miEAA, miRBase Seed family mature

microRNAs (2):
- hsa-miR-4507
- hsa-miR-3940-5p
